Organism: Homo sapiens
Source: ChEA3 tissue library, circulatory
Content: genes co-expressed with the factor in samples of this tissue

Co-expressed genes (300):
ZNF717, RP11-113D6.10, ZNF772, SLC39A9, TSPAN31, ZNF227, SLC25A51, POMK, ZNF426, ATL3, SLC35F5, FNIP1, LONP2, ZCCHC7, TMEM120B, PIGN, SLC30A6, AMFR, ZNF134, ZNF557, ARK2N, MORN1, TOR1AIP2, INPP5B, MGA,
ZNF773, ZNF525, ZBTB3, ZNF555, XRRA1, ZNF568, TMEM41B, NMNAT1, GDAP2, NT5DC3, ARB2A, SLC30A7, ZNF623, STRN3, ARHGAP32, CFAP263, TMEM64, ZNF250, CHRNG, BAG4, ZNF234, METTL15, ZNF606, ZNF516, KIAA0513,
H4C15, RETREG3, DTD2, SLC4A7, TRPC1, TCP11L1, DUSP19, ZNF813, LMBRD2, POLR2M, ZNF252P, FOXL2NB, SGPL1, GOLM2, PIK3C3, CLUHP3, SLC30A4, ACOX1, PTPDC1, ABCD3, KLHDC1, ZFP82, ATP7A, ZNF320, ZFP90,
SUDS3, NOCT, TK2, ZNF614, SIGLEC11, GAN, PEX13, HCFC2, ZNF432, FAM182B, GNAZ, ENPP1, SIKE1, PRELID2, SENP5, DLG3, RO60, SAR1B, PCDHGA8, LIN7C, SLC22A2, SPATA21, NEK10, ARL6, CARMIL1,
ZNF460, FBXW7, ACVR2A, NCCRP1, MEIS1, TMED7, PEX5L, ZNF780A, PLA2G2D, DR1, RBM45, PCDHGA1, RP11-176H8.1, SLC16A4, BSPRY, ZNF391, ZNF419, PLA2G12A, ZNF805, VMA21, ZNF284, ZNF766, TMTC3, ZSCAN22, GRIP1,
BNIPL, DCUN1D4, ZBTB6, CLCC1, ZNF451, SLC47A2, KCNRG, NLRP11, TMEM183A, LCTL, ZNF836, NPM1P26, TMEM67, CRX, ATG16L1, RP11-123C21.2, CCDC162P, CSTF1, TMC5, ZNF875, RSRC1, WDR31, FZD3, VHL, CDS2,
ZNF28, NAALADL2, ZFX, ZNF850, AC000367.1, SLC33A1, RP11-362F19.2, AC005752.10, TMPRSS11B, PLA2G4D, ZNF485, CYP4F3, CFAP68, NADK2, ZNRF2P3, DNAL1, NUBPL, CTD-2245F17.3, PIPOX, PSMD10P2, ZNF841, ANK3, RP11-797J4.1, EXOC8, RP11-835E18.4,
RP11-762H8.2, GTPBP10, ZNF558, SDCCAG8, GVQW1, NIM1K, LIN28A, TULP4, ZBTB24, RPL7P41, DFFB, PRAM1, C16orf89, ZNF385C, TTYH1, MRLN, METTL6, DUSP28, FAM171B, TMEM184C, ZNF268, SNTG2, ZNF490, CDH15, RUNDC3A,
ITPRIPL2, HMGN1P10, ALOX12P2, SOCS6, RYK, ACSF3, CNOT2, PRORY, SLC30A8, ATP5F1A, OR13I1P, GABRB2, PAX1, SEZ6, LEAP2, AC010886.2, ZNF626, RP11-359P18.5, CYP3A5, MFSD1P1, RP11-5N19.3, PYGO1, PMCHL1, SLC15A1, RP3-399J4.4,
LRRC37A, STAM2, RNF223, TMEM68, RD3, EDEM3, ATP6V0A2, MTX3, C9orf153, NLRP8, EPS15, ANKRD22, BCKDHB, SIAH3, AC074141.3, NABP1, ZNF667, SHH, BCORP1, FAM227A, UBE2W, DUXAP7, MTPAP, LURAP1, SMAD4,
PALS2, SEC22A, FGF8, ADAM5, EXOSC6, PXYLP1, RC3H1, CNGB1, CTD-2372A4.1, LUZP2, PELI2, ZNF548, RP11-52B19.10, AC013269.5, COG8, CLEC3A, H2ACP1, MLANA, ALKBH5, RPGRIP1L, ALPP, CYP1A2, OR7E59P, RPS6KC1, FBXL4,
C10orf67, RYR3, RGS17, ACP7, PMCHL2, YY1P1, CARF, VWA5B1, ZSCAN4, PCDHA9, AC010287.1, MINAR2, FRG2B, CALN1, SDK2, RP11-138A23.1, LNPK, TANGO6, RP11-777F6.3, ACTL11P, ZNF665, ZFAND4, ZNF674, PRIM2, OR8J2

Transcription factor: ZNF329 (zinc finger protein 329)
